pyroptosome complex assembly
Mus musculus, Gene Ontology annotations

The aggregation, arrangement and bonding together of a set of components to form a pyroptosome complex.

Identifier: GO:1904270
Synonyms: ASC pyroptosome assembly; ASC pyroptosome formation; pyroptosome complex formation
Parent terms: is a protein-containing complex assembly
Aspect: biological process
Evidence codes: IEA electronic annotation; ISO sequence orthology; ISS sequence or structural similarity

Genes annotated directly (2):
- Mefv (Mediterranean fever): involved in, ISS; ISO
- Aim2 (absent in melanoma 2): involved in, IEA
